Organism: Homo sapiens
Source: MSigDB 2026.2.Hs, GO biological process

Members (5):
- MED1 (mediator complex subunit 1)
- MIR208A (microRNA 208a)
- RXRA (retinoid X receptor alpha)
- THRA (thyroid hormone receptor alpha)
- THRB (thyroid hormone receptor beta)

Gene set: GOBP_THYROID_HORMONE_RECEPTOR_SIGNALING_PATHWAY
thyroid hormone receptor signaling pathway
Exact source: GO:0002154
